# GO0006983 er overload response

Organism: Homo sapiens
Source: miEAA, miRWalk GO mature

microRNAs (48):
- hsa-miR-106a-5p
- hsa-miR-106b-5p
- hsa-miR-10b-5p
- hsa-miR-1226-3p
- hsa-miR-125a-5p
- hsa-miR-125b-5p
- hsa-miR-1285-3p
- hsa-miR-130b-3p
- hsa-miR-150-5p
- hsa-miR-155-5p
- hsa-miR-15a-5p
- hsa-miR-16-5p
- hsa-miR-17-5p
- hsa-miR-186-5p
- hsa-miR-192-5p
- hsa-miR-196a-5p
- hsa-miR-19b-3p
- hsa-miR-20a-5p
- hsa-miR-21-5p
- hsa-miR-214-3p
- hsa-miR-215-5p
- hsa-miR-221-3p
- hsa-miR-222-3p
- hsa-miR-25-3p
- hsa-miR-26a-5p
- hsa-miR-26b-5p
- hsa-miR-27a-3p
- hsa-miR-30d-5p
- hsa-miR-324-5p
- hsa-miR-335-5p
- hsa-miR-34a-5p
- hsa-miR-380-5p
- hsa-miR-425-5p
- hsa-miR-454-3p
- hsa-miR-484
- hsa-miR-485-5p
- hsa-miR-500a-3p
- hsa-miR-504-5p
- hsa-miR-605-5p
- hsa-miR-608
- hsa-miR-612
- hsa-miR-615-3p
- hsa-miR-7-5p
- hsa-miR-877-3p
- hsa-miR-92a-3p
- hsa-miR-93-3p
- hsa-miR-93-5p
- hsa-miR-96-5p
